Organism: Mus musculus
Source: miEAA, NPInter mature

microRNAs (62):
- mmu-miR-882
- mmu-miR-294-3p
- mmu-miR-467f
- mmu-miR-652-3p
- mmu-miR-376c-3p
- mmu-miR-335-3p
- mmu-miR-17-3p
- mmu-miR-669m-3p
- mmu-miR-497a-5p
- mmu-miR-669f-3p
- mmu-miR-322-3p
- mmu-miR-295-3p
- mmu-miR-1907
- mmu-miR-15a-3p
- mmu-miR-467d-3p
- mmu-miR-6419
- mmu-miR-20a-3p
- mmu-miR-3473a
- mmu-miR-376b-3p
- mmu-miR-107-3p
- mmu-miR-93-3p
- mmu-miR-125b-2-3p
- mmu-miR-410-3p
- mmu-miR-6342
- mmu-miR-195a-5p
- mmu-miR-106b-3p
- mmu-miR-31-3p
- mmu-miR-133a-3p
- mmu-miR-7a-1-3p
- mmu-miR-467a-3p
- mmu-miR-16-1-3p
- mmu-miR-302b-3p
- mmu-miR-706
- mmu-miR-302d-3p
- mmu-miR-195b
- mmu-miR-350-3p
- mmu-miR-467b-3p
- mmu-miR-20b-3p
- mmu-miR-6353
- mmu-miR-21a-3p
- mmu-miR-101a-3p
- mmu-miR-674-3p
- mmu-miR-383-5p
- mmu-miR-877-3p
- mmu-miR-467e-3p
- mmu-miR-101b-3p
- mmu-miR-1906
- mmu-miR-466f-3p
- mmu-miR-185-5p
- mmu-miR-15b-3p
- mmu-miR-139-3p
- mmu-miR-302a-3p
- mmu-miR-223-3p
- mmu-miR-106a-5p
- mmu-miR-300-3p
- mmu-miR-144-3p
- mmu-miR-1949
- mmu-miR-1958
- mmu-miR-291a-3p
- mmu-miR-103-3p
- mmu-miR-690
- mmu-miR-503-3p

microRNA set: Wee1
